MEF2D (myocyte enhancer factor 2D)
Homo sapiens, ChEA3 tissue library, prostate

Content: genes co-expressed with the factor in samples of this tissue

Co-expressed genes (300):
ARHGEF17 SVIL POGZ SOX13 SORBS1 NFASC IRAG1 LRP1 NR4A1 ITPKB TPCN2 HIC1 ACCS KIAA1755 CACNA1C DCHS1 PACS1 NCKAP5L CSRP1 MIDEAS TACC2 POU6F1 PPP1R12B VSTM4 PLEKHO2
CRY2 RP11-192H23.4 GALNT16 LTBP3 SETD1B ZBTB4 BICRA MYO15B STARD9 PROSER3 KMT2D TEP1 NOTCH2 AMDHD1 TNS1 ACACB PRDM11 JUN PODN COL16A1 LDB3 TMEM63A CREBBP FOS TSPAN18
RIN3 ATG16L2 CDHR5 HDAC4 BOC ITIH5 CRISPLD2 SAMD4B PKD1P6 DMWD DNHD1 DENND2B NCOR2 PARVA SLC27A1 PHLDB1 MBD6 TRANK1 PKD1 SEMA4C PCSK7 PER1 ANKS3 PML TNRC18
HHIPL1 EHBP1L1 CIITA ARID1A BTG2 RERE PALM SH3PXD2A LTBP4 MGRN1 GATAD2B TRAPPC12 STAT6 TNS2 FRMD4A MCL1 SLC22A20P PBX1 IGSF9B CCN1 BBS5 TSKU COL4A4 ZNF423 PPP1R13B
GAB2 AL590235.1 TAGLN EGR2 PTGIS MACF1 LY6G5B IL16 MAN1C1 CGNL1 NRIP2 TSSC2 EP400 FOSL2 NEIL1 FGFR1 PLEKHG2 KLF2 ADCY5 SLC12A4 PLEKHM1P1 MSRB3 AKNA LARGE1 KSR1
EXD3 PI4KAP2 CACNA1H VANGL2 KLC1 TTLL3 ARHGEF11 H6PD SYNE1 ADAMTSL4 SYT7 KATNIP LENG8 SRCAP RP11-958N24.1 SPEG MAP1A JCAD MS4A4E DMPK ZSCAN18 C2CD3 FAIM2 C15orf40 JUND
PLPP3 SEC31B DACT1 MYH11 MLLT6 PTPN7 VPS13D NID1 TMEM106A KIF26B SRF FBN1 KCNN3 NID2 SYNPO CRTC3 SGSM2 DIP2C-AS1 IL10RA NLRP1 ITGA7 ATP8B2 NAV1 NFAM1 MNT
ACAP1 WDFY4 EGR1 RASL12 ZNF496 EGR3 SYMPK ASH1L DIP2C MAP3K12 JPH4 SH2B1 ZFP36 CUX2 TIPE1 COL14A1 GRID1 ITPRIP SRRM2 DACH1 MAPK8IP3 OBSCN MYO1F ADGRA2 NUTM2D
LCAT NBPF10 ST3GAL2 TPSB2 SIK2 HMCN1 KCND3 RBPMS AC004813.1 COL27A1 RP11-568K15.1 KMT2B ZNF516 SNRNP70 DENND3 EZH1 MLXIP LIX1L SNX33 PYGM UBR4 JUNB SZT2 COL4A3 SMTN
TNXB EMILIN1 NHSL2 ARHGEF40 KLHL29 CELF2 THSD4 CEP68 HIF3A METTL21A ADAM33 FAT4 FNBP1 PHLDB3 FMNL3 DUSP1 FOXF1 RNASE10 NFKBID SPEN ADAMTS4 PKD1P1 ADAMTS8 CRACR2A SYNE3
RBFOX3 EFCAB12 NRXN2 RREB1 LA16C-431H6.6 SEMA4G KCNC4 CLCN6 NLRC3 SYT2 GLB1L3 ELN HECTD4 ZEB1 CLEC16A TCF7L2 IRS2 NUTM2B COL18A1 FKRP PIEZO2 PHF21A UBAP1L CSDC2 SHANK2
RABGAP1L MYLK SNED1 SIK3 CAMK1D RNF115 TGFBR3 SDK2 ECHDC2 NUMA1 AKAP13 RP11-5A19.5 PRKCB PCDH10 SLCO2B1 TRIM73 MYOCD DAAM2 SORBS3 RGMA FBXW4 PNPLA7 JPH2 DRC8 SSBP2
